Larsen syndrome
Homo sapiens, Enrichr library Jensen DISEASES

Set type: genes associated with a disease
Resource: http://diseases.jensenlab.org/

Genes (9):
B4GALT7, CHST3, CLPS, CTNND2, DNM2, F13A1, FLNB, GALNS, OFD1
